microRNA set: LHCGR
Species: Homo sapiens
Database: miEAA, miRTarBase mature

microRNAs (2):
hsa-miR-513a-3p, hsa-miR-148b-3p
